Organism: Rattus norvegicus
Source: Gene Ontology annotations
Aspect: cellular component
Evidence codes: IBA biological aspect of ancestor; IEA electronic annotation; ISO sequence orthology

Genes annotated directly (5):
- Dlg1 (discs large MAGUK scaffold protein 1): part of, ISO
- Lin7b (lin-7 cell polarity scaffold B): part of, IBA
- Mpp7 (MAGUK p55 scaffold protein 7): part of, ISO
- Lin7a (lin-7 cell polarity scaffold A): part of, IBA
- Lin7c (lin-7 cell polarity scaffold C): part of, IBA; IEA; ISO

GO term: MPP7-DLG1-LIN7 complex
A heterotrimeric protein complex formed by the association of MMP7, DLG1 and either LIN7A or LIN7C; regulates the stability and localization of DLG1 to cell junctions.
Identifier: GO:0097025
Parent terms: is a plasma membrane protein complex; part of adherens junction
